laminin-523 trimer
Homo sapiens, Gene Ontology annotations

A laminin complex composed of alpha5, beta2 and gamma3 polypeptide chains.

Identifier: GO:1990340
Synonyms: laminin-15 complex; laminin-523
Parent terms: is a laminin trimer
Aspect: cellular component
Evidence codes: IEA electronic annotation; TAS traceable author statement

Genes annotated directly (3):
- LAMA5 (laminin subunit alpha 5): part of, TAS PMID:21421915; IEA
- LAMB2 (laminin subunit beta 2): part of, TAS PMID:21421915; IEA
- LAMC3 (laminin subunit gamma 3): part of, TAS PMID:21421915; IEA
